# diaphragm development

Organism: Canis lupus familiaris
Source: Gene Ontology annotations
Aspect: biological process
Evidence codes: IEA electronic annotation

The progression of the diaphragm over time from its initial formation to the mature structure. The diaphragm is a skeletal muscle that is responsible for contraction and expansion of the lungs.

Genes annotated directly (3):
- MSC (musculin): involved in, IEA
- STRA6 (signaling receptor and transporter of retinol STRA6): involved in, IEA
- TCF21 (transcription factor 21): involved in, IEA

Identifier: GO:0060539
Parent terms: is a skeletal muscle organ development; part of respiratory system development
